Organism: Danio rerio
Source: Gene Ontology annotations
Aspect: cellular component
Evidence codes: IEA electronic annotation

Genes annotated directly: located in, IEA (6):
eys, impg1a, impg1b, impg2a, impg2b, vcana

GO term: interphotoreceptor matrix
A specialized extracellularc matrix that surrounds the photoreceptors of the retina and lies between them and the apical surface of the retinal pigment epithelium. The IPM has been implicated in several important activities required for photoreceptor function and maintenance.
Identifier: GO:0033165
Parent terms: is a specialized extracellular matrix
